epithelial cell development (GO:0002064)
Mus musculus, miEAA, GO Annotations indirect mature

microRNAs (37):
mmu-miR-694, mmu-miR-126a-5p, mmu-miR-466d-5p, mmu-miR-202-5p, mmu-miR-203-3p, mmu-miR-3092-3p, mmu-miR-9-5p, mmu-miR-3061-3p, mmu-miR-7a-5p, mmu-miR-466e-5p, mmu-miR-20a-5p, mmu-miR-466i-5p, mmu-miR-295-5p, mmu-miR-291a-3p, mmu-miR-466p-5p, mmu-miR-466k, mmu-miR-1198-5p, mmu-miR-150-5p, mmu-miR-92a-3p, mmu-miR-654-3p, mmu-miR-495-3p, mmu-miR-511-3p, mmu-miR-15a-5p, mmu-miR-1187, mmu-miR-1191a,
mmu-miR-1948-3p, mmu-miR-335-3p, mmu-miR-7b-5p, mmu-miR-1192, mmu-miR-216a-5p, mmu-miR-421-3p, mmu-miR-294-5p, mmu-miR-124-3p, mmu-miR-125b-1-3p, mmu-miR-218-5p, mmu-miR-466l-5p, mmu-miR-466a-5p
